GO term: ABC-type polyamine transporter activity
Species: Macaca mulatta
Database: Gene Ontology annotations
Description: Catalysis of the reaction: ATP + H2O + polyamine(out) = ADP + phosphate + polyamine(in).
Identifier: GO:0015417
Parent terms: is a polyamine transmembrane transporter activity; is a ABC-type transporter activity
Child terms with annotated genes: ABC-type putrescine transporter activity (1)
Aspect: molecular function
Evidence codes: IEA electronic annotation

Genes annotated directly (2):
- ATP13A2 (ATPase cation transporting 13A2): enables, IEA
- ATP13A3 (ATPase 13A3): enables, IEA
